# spliceosomal snRNP assembly

Organism: Aspergillus nidulans FGSC A4
Source: Gene Ontology annotations
Aspect: biological process
Evidence codes: IBA biological aspect of ancestor; IEA electronic annotation; ISS sequence or structural similarity

The aggregation, arrangement and bonding together of one or more snRNA and multiple protein components to form a ribonucleoprotein complex that is involved in formation of the spliceosome.

Genes annotated directly (7):
- AN1951: involved in, IEA
- ANIA_06735 (mRNA splicing protein SME1): involved in, IBA; IEA
- ANIA_04551 (uncharacterized protein): involved in, IEA
- ANIA_02105 (mRNA splicing protein SMD1): involved in, IBA; IEA
- ANIA_01495 (putative small nuclear ribonucleoprotein SmG): involved in, IEA
- ANIA_02007 (putative small nuclear ribonucleoprotein SmD3): involved in, IBA; IEA
- cwc2 (protein cwc2): involved in, ISS

Genes annotated directly: involved in, IBA (4):
ANIA_01507 ANIA_09481 LSM4 ANIA_01802

Further genes annotated to more specific terms (3):
- ANIA_07447 (U4/U6-U5 snRNP complex subunit PRP6)
- ANIA_00328 (GYF domain-containing protein)
- ANIA_01260 (U4/U6-U5 snRNP complex subunit PRP31)

Identifier: GO:0000387
Parent terms: is a protein-RNA complex assembly; part of mRNA splicing, via spliceosome
Child terms with annotated genes: spliceosomal tri-snRNP complex assembly (3)
